Organism: Mus musculus
Source: Alliance of Genome Resources disease annotations
Evidence codes: TAS traceable author statement

Associated genes (1):
- Hsp90b1 (heat shock protein 90, beta (Grp94), member 1): implicated, TAS PMID:21208614

Further genes annotated to more specific terms (5):
Zpbp, Spata16, Spaca1, Dpy19l2, Ccdc62

Disease: male infertility due to globozoospermia
A spermatogenic failure characterized by male infertility caused by the majority of spermatozoa having round heads and acrosome defects.
Identifier: DOID:0112312
Synonyms: globozoospermia; globozoospermias; globozoospermia syndrome; male infertility due to round-headed spermatozoa
Parent terms: is a spermatogenic failure; is a Teratozoospermia
Child terms with annotated genes: spermatogenic failure 6 (1); spermatogenic failure 66 (1); spermatogenic failure 67 (1); spermatogenic failure 85 (1); spermatogenic failure 9 (1)
